CD56-dim Natural Killer 1 CL0000939
Homo sapiens, Enrichr library Azimuth Cell Types 2021

Set type: marker genes of a cell type
Resource: https://azimuth.hubmapconsortium.org/

Genes (10):
LGALS1, S100A4, FGFBP2, CST7, KLRC2, GNLY, NKG7, CD3E, GZMB, PRF1
